Elevated expression in lymphoma (cell line group) (part 1 of 2)
Homo sapiens, Human Protein Atlas

Genes (776):
- MAGEA9: (cancer enhanced, 5.7 nTPM)
- LCP1: (cancer enhanced, 986.4 nTPM)
- IGHV3OR16-10: (cancer enriched, 1.9 nTPM)
- IGLL1: (group enriched, 146.4 nTPM)
- TBX21: (group enriched, 6.1 nTPM)
- TRAJ27: (cancer enhanced, 1.3 nTPM)
- CEBPE: (group enriched, 5.5 nTPM)
- IL2RA: (cancer enriched, 158.1 nTPM)
- PSMA8: (group enriched, 6.9 nTPM)
- BACH2: (cancer enriched, 35.5 nTPM)
- ACY3: (cancer enhanced, 18.2 nTPM)
- CD6: (group enriched, 11.0 nTPM)
- S1PR4: (group enriched, 35.0 nTPM)
- IGHJ6: (cancer enriched, 42.7 nTPM)
- TRAJ34: (cancer enhanced, 1.9 nTPM)
- IL17F (interleukin 17F): (cancer enriched, 18.6 nTPM)
- ISG20: (cancer enhanced, 126.4 nTPM)
- TRAJ44: (cancer enhanced, 3.2 nTPM)
- RAG2: (group enriched, 10.5 nTPM)
- FCHO1 (FCH and mu domain containing endocytic adaptor 1): (group enriched, 29.2 nTPM)
- IGKV2-30: (cancer enriched, 288.4 nTPM)
- PMAIP1: (cancer enhanced, 208.8 nTPM)
- CCDC88B: (group enriched, 20.2 nTPM)
- GZMA: (cancer enriched, 68.8 nTPM)
- TRBJ2-2P (T cell receptor beta joining 2-2P (non-functional)): (group enriched, 37.1 nTPM)
- ENSG00000281179: (group enriched, 3.2 nTPM)
- CCR5: (cancer enhanced, 1.5 nTPM)
- CCL1 (C-C motif chemokine ligand 1): (group enriched, 28.6 nTPM)
- APOBEC3H: (group enriched, 6.4 nTPM)
- TRAJ18: (group enriched, 7.1 nTPM)
- NLRP4: (cancer enriched, 6.0 nTPM)
- ACKR4: (cancer enhanced, 4.4 nTPM)
- IL1R2: (cancer enhanced, 66.7 nTPM)
- CR2 (complement C3d receptor 2): (group enriched, 17.5 nTPM)
- SLAMF1: (cancer enhanced, 35.8 nTPM)
- N4BP2L1: (group enriched, 15.2 nTPM)
- THPO: (cancer enhanced, 3.1 nTPM)
- DTX1: (cancer enriched, 90.1 nTPM)
- TRANK1: (cancer enhanced, 22.2 nTPM)
- IGLV1-51: (group enriched, 181.2 nTPM)
- SASH3 (SAM and SH3 domain containing 3): (group enriched, 119.2 nTPM)
- PTPRT (protein tyrosine phosphatase receptor type T): (cancer enhanced, 1.0 nTPM)
- LY86: (group enriched, 44.4 nTPM)
- TRAJ35: (cancer enhanced, 1.8 nTPM)
- NCKAP1L: (cancer enhanced, 53.7 nTPM)
- CYTIP: (group enriched, 87.8 nTPM)
- IGKV6D-41: (cancer enriched, 1.2 nTPM)
- TRBV4-1: (cancer enriched, 8.6 nTPM)
- BTNL9: (cancer enhanced, 9.6 nTPM)
- CISH: (group enriched, 13.5 nTPM)
- FCRL3: (cancer enriched, 17.7 nTPM)
- ANKRD55: (cancer enhanced, 3.6 nTPM)
- ANKLE1: (cancer enhanced, 28.0 nTPM)
- PTPN6: (group enriched, 129.4 nTPM)
- TVP23A: (cancer enhanced, 4.5 nTPM)
- TRAJ5: (group enriched, 1.3 nTPM)
- BCL6: (cancer enriched, 119.0 nTPM)
- ALDH5A1: (cancer enhanced, 51.3 nTPM)
- HLA-DQB1: (cancer enhanced, 101.7 nTPM)
- IGKV2D-30 (immunoglobulin kappa variable 2D-30): (cancer enriched, 35.7 nTPM)
- JAKMIP1: (group enriched, 10.0 nTPM)
- ZNF296: (cancer enhanced, 19.9 nTPM)
- PAX5: (group enriched, 81.4 nTPM)
- MS4A1: (cancer enriched, 397.8 nTPM)
- EPX: (group enriched, 18.4 nTPM)
- TMPRSS11D (transmembrane serine protease 11D): (cancer enhanced, 2.4 nTPM)
- LPXN: (cancer enhanced, 180.9 nTPM)
- SLAMF8: (group enriched, 2.9 nTPM)
- ATP1A4: (group enriched, 1.5 nTPM)
- SNX22: (cancer enhanced, 7.0 nTPM)
- TSPAN33: (cancer enhanced, 34.0 nTPM)
- IL13: (cancer enriched, 4.8 nTPM)
- IRF4: (group enriched, 164.6 nTPM)
- SPMIP7: (cancer enhanced, 1.7 nTPM)
- IGHV3-48: (group enriched, 65.7 nTPM)
- TRIM69: (cancer enhanced, 1.6 nTPM)
- IKZF3: (group enriched, 42.4 nTPM)
- NOD2: (cancer enhanced, 5.7 nTPM)
- CYSLTR1: (group enriched, 3.5 nTPM)
- ENSG00000265118: (group enriched, 2.0 nTPM)
- CCL3L3: (group enriched, 2.3 nTPM)
- CD22 (CD22 molecule): (group enriched, 193.5 nTPM)
- PRDM15: (cancer enhanced, 21.1 nTPM)
- KIAA0040: (cancer enhanced, 58.3 nTPM)
- MMP20 (matrix metallopeptidase 20): (group enriched, 2.0 nTPM)
- TRAF1: (cancer enhanced, 43.9 nTPM)
- PSTPIP1: (group enriched, 11.2 nTPM)
- GMFG: (group enriched, 229.6 nTPM)
- RAB33A: (group enriched, 39.0 nTPM)
- IGLV9-49: (cancer enriched, 40.8 nTPM)
- ABI3: (cancer enhanced, 30.4 nTPM)
- IGLJ2: (group enriched, 106.5 nTPM)
- PVRIG: (group enriched, 36.5 nTPM)
- LAT2: (group enriched, 102.9 nTPM)
- CD80: (cancer enriched, 19.6 nTPM)
- TRAJ6: (group enriched, 1.8 nTPM)
- CCL4L2: (cancer enriched, 13.4 nTPM)
- GPR25: (cancer enhanced, 2.7 nTPM)
- CD226: (group enriched, 10.3 nTPM)
- POU2AF1: (group enriched, 239.1 nTPM)
- MYBPC2: (group enriched, 28.4 nTPM)
- BCL2A1: (group enriched, 128.4 nTPM)
- PRF1: (cancer enriched, 61.7 nTPM)
- TRGV2: (group enriched, 1.5 nTPM)
- SYNPR: (group enriched, 2.4 nTPM)
- OTP: (group enriched, 12.7 nTPM)
- CD83: (cancer enriched, 133.1 nTPM)
- CXCL13: (group enriched, 5.1 nTPM)
- PTPRCAP: (group enriched, 323.7 nTPM)
- TRAV13-2: (cancer enhanced, 2.5 nTPM)
- SLA: (group enriched, 22.5 nTPM)
- IKZF1: (group enriched, 129.9 nTPM)
- IGKV3-20: (group enriched, 353.5 nTPM)
- GRAP: (group enriched, 40.4 nTPM)
- ELL3: (cancer enriched, 72.9 nTPM)
- NCR3: (group enriched, 2.0 nTPM)
- CT45A1 (cancer/testis antigen family 45 member A1): (cancer enhanced, 48.2 nTPM)
- TFEC: (group enriched, 21.4 nTPM)
- RASGRP1: (group enriched, 17.1 nTPM)
- CD79A: (cancer enriched, 867.0 nTPM)
- CUX2: (cancer enhanced, 7.0 nTPM)
- CD38: (group enriched, 43.3 nTPM)
- C7orf33: (cancer enriched, 1.1 nTPM)
- CD48: (cancer enhanced, 243.2 nTPM)
- NKG7: (group enriched, 75.8 nTPM)
- HLA-DRA: (group enriched, 328.5 nTPM)
- IGHV3-72: (cancer enriched, 2.6 nTPM)
- SMIM38: (cancer enhanced, 2.0 nTPM)
- CD93: (cancer enhanced, 6.8 nTPM)
- LMO2: (group enriched, 18.5 nTPM)
- PHACTR1: (cancer enhanced, 34.9 nTPM)
- TRAC: (group enriched, 82.5 nTPM)
- RABGAP1L: (cancer enhanced, 94.0 nTPM)
- BLNK: (cancer enhanced, 53.4 nTPM)
- TRBJ2-5: (cancer enhanced, 8.7 nTPM)
- PPM1K: (cancer enhanced, 40.9 nTPM)
- CT45A3 (cancer/testis antigen family 45 member A3): (cancer enhanced, 19.0 nTPM)
- IGHM: (cancer enriched, 1665.3 nTPM)
- IGKV2D-28: (cancer enriched, 42.9 nTPM)
- FGR: (group enriched, 33.4 nTPM)
- CAMP: (cancer enhanced, 11.9 nTPM)
- SHISAL2A: (group enriched, 3.3 nTPM)
- TMEM273: (group enriched, 14.3 nTPM)
- SEPTIN1: (group enriched, 64.2 nTPM)
- C1orf94: (cancer enhanced, 1.5 nTPM)
- CD72: (group enriched, 39.1 nTPM)
- HCST: (group enriched, 51.9 nTPM)
- SLC15A3: (cancer enhanced, 18.5 nTPM)
- CCR8: (group enriched, 4.4 nTPM)
- EML6: (cancer enhanced, 9.7 nTPM)
- DAZL: (group enriched, 1.2 nTPM)
- IGLV4-69: (cancer enriched, 277.1 nTPM)
- CEACAM21: (group enriched, 1.5 nTPM)
- VPREB3: (group enriched, 273.1 nTPM)
- RCAN2: (cancer enhanced, 12.2 nTPM)
- IGHV5-10-1: (group enriched, 3.4 nTPM)
- SPIB: (cancer enriched, 292.0 nTPM)
- ABCA6: (cancer enhanced, 3.1 nTPM)
- IGLV1-50: (group enriched, 2.1 nTPM)
- IL12B: (cancer enriched, 4.0 nTPM)
- SYTL3 (synaptotagmin like 3): (cancer enhanced, 22.9 nTPM)
- IGKV4-1: (cancer enriched, 582.0 nTPM)
- IL4I1 (interleukin 4 induced 1): (cancer enhanced, 33.1 nTPM)
- BATF: (cancer enriched, 111.4 nTPM)
- RGS16: (cancer enhanced, 73.1 nTPM)
- IZUMO4: (group enriched, 10.8 nTPM)
- PARP15: (group enriched, 15.2 nTPM)
- IGHV4-34 (immunoglobulin heavy variable 4-34): (cancer enriched, 476.9 nTPM)
- N4BP3: (cancer enhanced, 12.4 nTPM)
- BTG2: (cancer enhanced, 137.9 nTPM)
- TRBV13: (cancer enriched, 6.6 nTPM)
- IGLV4-60: (group enriched, 729.3 nTPM)
- CACNA2D4: (group enriched, 3.1 nTPM)
- IGHV2-70: (cancer enriched, 124.6 nTPM)
- THEM5: (cancer enhanced, 10.7 nTPM)
- MEGF11: (cancer enhanced, 2.1 nTPM)
- PATL2: (group enriched, 4.9 nTPM)
- RGS1 (regulator of G protein signaling 1): (cancer enhanced, 106.4 nTPM)
- MNDA: (group enriched, 11.9 nTPM)
- SELL: (group enriched, 29.2 nTPM)
- CDHR3: (cancer enhanced, 4.9 nTPM)
- GPR15: (cancer enhanced, 31.6 nTPM)
- ITGAE: (group enriched, 2.5 nTPM)
- ZC3H12D: (group enriched, 11.5 nTPM)
- TRBJ2-6: (cancer enhanced, 15.2 nTPM)
- SERPINA9: (cancer enriched, 40.6 nTPM)
- BEST3: (cancer enhanced, 34.8 nTPM)
- PDCD1: (cancer enhanced, 1.6 nTPM)
- RBM38: (cancer enhanced, 160.0 nTPM)
- ATF5: (cancer enhanced, 577.1 nTPM)
- PTPN7: (group enriched, 66.1 nTPM)
- CRLF2: (group enriched, 2.4 nTPM)
- FCMR: (group enriched, 55.8 nTPM)
- IGHV1-69D: (cancer enriched, 278.1 nTPM)
- TEX29: (cancer enhanced, 1.0 nTPM)
- IRAG2: (group enriched, 324.9 nTPM)
- TRAV12-2: (cancer enriched, 25.7 nTPM)
- H4C11: (cancer enhanced, 1.8 nTPM)
- ST6GAL1 (ST6 beta-galactoside alpha-2,6-sialyltransferase 1): (cancer enhanced, 138.9 nTPM)
- TRAJ58: (cancer enhanced, 1.0 nTPM)
- ARHGAP30: (group enriched, 98.5 nTPM)
- CLEC17A (C-type lectin domain containing 17A): (cancer enriched, 15.5 nTPM)
- IGHV3-73: (group enriched, 13.6 nTPM)
- MAP4K1: (group enriched, 54.5 nTPM)
- TTC24: (group enriched, 3.2 nTPM)
- SH2D2A: (group enriched, 27.3 nTPM)
- IGLV1-36: (cancer enriched, 117.2 nTPM)
- GLYATL1B: (group enriched, 4.9 nTPM)
- CLDN24: (cancer enriched, 2.7 nTPM)
- BMP3: (cancer enhanced, 6.6 nTPM)
- MYB: (cancer enhanced, 55.4 nTPM)
- PLD4: (group enriched, 37.2 nTPM)
- AC233755.2: (group enriched, 12.9 nTPM)
- IGKV2-28: (cancer enriched, 221.9 nTPM)
- CD74 (CD74 molecule): (group enriched, 3214.7 nTPM)
- IGKV1-33 (immunoglobulin kappa variable 1-33): (group enriched, 168.4 nTPM)
- TXLNB: (cancer enhanced, 4.4 nTPM)
- LTA: (cancer enriched, 17.1 nTPM)
- RINL: (cancer enhanced, 10.4 nTPM)
- MEF2B: (cancer enriched, 251.1 nTPM)
- TNF: (group enriched, 34.9 nTPM)
- AIM2: (cancer enhanced, 47.8 nTPM)
- TRGV4: (group enriched, 4.7 nTPM)
- PRKAR2B: (cancer enhanced, 32.8 nTPM)
- CYTH4: (group enriched, 25.1 nTPM)
- TNFSF14: (cancer enhanced, 3.6 nTPM)
- POU2F2: (group enriched, 105.5 nTPM)
- CARD11: (cancer enhanced, 62.6 nTPM)
- CD86: (cancer enriched, 54.5 nTPM)
- IL5 (interleukin 5): (cancer enriched, 1.5 nTPM)
- TM6SF1: (group enriched, 9.0 nTPM)
- TIGIT: (group enriched, 5.2 nTPM)
- EOMES: (group enriched, 3.6 nTPM)
- SH2D4B (SH2 domain containing 4B): (group enriched, 1.1 nTPM)
- DCK: (cancer enhanced, 102.1 nTPM)
- SAMSN1 (SAM domain, SH3 domain and nuclear localization signals 1): (group enriched, 33.7 nTPM)
- IGKV1-9: (cancer enriched, 3.1 nTPM)
- BLK: (cancer enriched, 64.1 nTPM)
- HLA-DMB: (cancer enhanced, 16.0 nTPM)
- ADA2: (group enriched, 7.8 nTPM)
- ESR2: (cancer enhanced, 5.6 nTPM)
- C16orf86: (cancer enhanced, 1.6 nTPM)
- FCER1G: (cancer enhanced, 18.0 nTPM)
- TMPRSS11F: (cancer enhanced, 1.8 nTPM)
- WAS: (group enriched, 85.9 nTPM)
- PDE1B: (group enriched, 5.7 nTPM)
- LORICRIN: (cancer enriched, 1.9 nTPM)
- CAMK4: (cancer enhanced, 17.8 nTPM)
- PLEK: (group enriched, 185.1 nTPM)
- KLRC3: (cancer enhanced, 5.2 nTPM)
- SERPINA11 (serpin family A member 11): (group enriched, 2.3 nTPM)
- GPR65: (group enriched, 7.1 nTPM)
- TRAV8-2: (group enriched, 3.1 nTPM)
- CD300H: (cancer enriched, 2.1 nTPM)
- FCRLB: (cancer enriched, 25.9 nTPM)
- TCL1B: (cancer enriched, 105.6 nTPM)
- CD8A: (group enriched, 5.1 nTPM)
- IGKV2-24: (cancer enriched, 1.2 nTPM)
- EAF2: (group enriched, 51.9 nTPM)
- PKHD1L1: (cancer enhanced, 1.1 nTPM)
- MYH11: (cancer enhanced, 3.4 nTPM)
- MYO3B: (cancer enhanced, 2.2 nTPM)
- SSX4B: (group enriched, 4.6 nTPM)
- GPM6A: (cancer enhanced, 10.7 nTPM)
- ZNF804A (zinc finger protein 804A): (cancer enhanced, 8.9 nTPM)
- SLC26A4: (cancer enriched, 16.1 nTPM)
- PTK2B: (group enriched, 76.7 nTPM)
- SIGLEC10: (group enriched, 31.2 nTPM)
- HCK: (group enriched, 43.9 nTPM)
- IGHV3OR16-9: (cancer enriched, 15.0 nTPM)
- LRRK2: (cancer enhanced, 3.2 nTPM)
- ANKRD44: (cancer enhanced, 28.7 nTPM)
- CD69: (group enriched, 25.6 nTPM)
- ICAM2: (cancer enhanced, 56.2 nTPM)
- UNC13C: (group enriched, 14.5 nTPM)
- TRAF3IP3 (TRAF3 interacting protein 3): (group enriched, 38.1 nTPM)
- PIK3AP1: (cancer enhanced, 97.4 nTPM)
- IGLV7-46: (cancer enriched, 2.9 nTPM)
- ICOS: (cancer enhanced, 2.6 nTPM)
- FOXO1: (cancer enhanced, 24.2 nTPM)
- IGHV3-66: (group enriched, 26.7 nTPM)
- EVI2B: (group enriched, 45.6 nTPM)
- IBSP: (cancer enhanced, 1.0 nTPM)
- VNN2 (vanin 2): (cancer enriched, 32.9 nTPM)
- RASSF2: (cancer enhanced, 46.2 nTPM)
- PIK3R5 (phosphoinositide-3-kinase regulatory subunit 5): (cancer enhanced, 6.1 nTPM)
- CHRNA6: (cancer enhanced, 4.4 nTPM)
- NINJ2: (cancer enhanced, 16.2 nTPM)
- ATP2A3: (cancer enhanced, 100.6 nTPM)
- ZNF385B: (cancer enhanced, 12.4 nTPM)
- CLEC2D: (group enriched, 70.3 nTPM)
- SH2D3C: (group enriched, 24.0 nTPM)
- KLRC4 (killer cell lectin like receptor C4): (cancer enhanced, 6.1 nTPM)
- IGLJ7: (group enriched, 40.8 nTPM)
- CCL4: (cancer enriched, 51.1 nTPM)
- SERPINB4: (group enriched, 42.8 nTPM)
- OSM: (cancer enhanced, 6.2 nTPM)
- C4orf54: (cancer enhanced, 1.0 nTPM)
- CARMIL2: (cancer enhanced, 35.9 nTPM)
- IGKV3D-7: (group enriched, 2.6 nTPM)
- SIT1: (group enriched, 82.2 nTPM)
- NCF2: (cancer enhanced, 37.9 nTPM)
- TRAJ14: (cancer enhanced, 1.1 nTPM)
- NUGGC: (group enriched, 28.9 nTPM)
- IGHV1OR15-1: (group enriched, 3.2 nTPM)
- KBTBD8: (group enriched, 26.3 nTPM)
- CD300C: (group enriched, 5.0 nTPM)
- CXCR4: (group enriched, 270.2 nTPM)
- FUT7: (group enriched, 9.2 nTPM)
- TNFRSF13C: (group enriched, 25.8 nTPM)
- IL21R: (cancer enhanced, 53.9 nTPM)
- ALKAL2: (cancer enhanced, 14.9 nTPM)
- APOL4: (group enriched, 4.5 nTPM)
- IGHJ1: (group enriched, 2.4 nTPM)
- IGKV2D-29: (group enriched, 5.8 nTPM)
- FCGR2B: (cancer enhanced, 25.1 nTPM)
- IGHV3-11: (cancer enriched, 17.1 nTPM)
- CD1C: (group enriched, 7.2 nTPM)
- TRAJ19: (cancer enhanced, 1.4 nTPM)
- GNLY: (group enriched, 12.1 nTPM)
- CSF2RB: (group enriched, 16.5 nTPM)
- UGT2B17: (group enriched, 5.2 nTPM)
- ASMT: (group enriched, 2.2 nTPM)
- MFNG: (group enriched, 165.2 nTPM)
- FFAR1: (cancer enhanced, 1.3 nTPM)
- NCF1: (group enriched, 101.8 nTPM)
- P2RY8: (group enriched, 94.3 nTPM)
- LDLRAD4: (group enriched, 18.6 nTPM)
- TRAJ11: (cancer enhanced, 1.3 nTPM)
- RASGRP2 (RAS guanyl releasing protein 2): (group enriched, 43.8 nTPM)
- CPNE5: (group enriched, 23.0 nTPM)
- LCK: (cancer enhanced, 66.3 nTPM)
- TEX19: (cancer enhanced, 18.9 nTPM)
- POMC: (cancer enhanced, 2.8 nTPM)
- FAM107B: (cancer enhanced, 264.4 nTPM)
- FCER2: (group enriched, 34.1 nTPM)
- TRAJ10: (group enriched, 5.9 nTPM)
- GZMB: (cancer enriched, 294.4 nTPM)
- IGHV2-70D: (cancer enriched, 2.7 nTPM)
- TLR10: (cancer enriched, 27.2 nTPM)
- PYHIN1 (pyrin and HIN domain family member 1): (cancer enriched, 15.7 nTPM)
- IGHJ5: (group enriched, 149.7 nTPM)
- IGKV2D-26: (cancer enriched, 1.8 nTPM)
- VAV1: (group enriched, 49.5 nTPM)
- ITGAX: (cancer enhanced, 7.8 nTPM)
- IGKV5-2: (cancer enriched, 11.0 nTPM)
- SPINK2 (serine peptidase inhibitor Kazal type 2): (group enriched, 17.3 nTPM)
- CCL17: (cancer enriched, 215.8 nTPM)
- IGHG4 (immunoglobulin heavy constant gamma 4 (G4m marker)): (group enriched, 133.6 nTPM)
- ZBTB32: (group enriched, 10.1 nTPM)
- CD40: (cancer enhanced, 97.7 nTPM)
- AGRP: (cancer enhanced, 1.3 nTPM)
- LY9: (cancer enhanced, 15.9 nTPM)
- HMSD: (cancer enhanced, 7.3 nTPM)
- KCNN3: (group enriched, 18.8 nTPM)
- TLR7: (group enriched, 6.1 nTPM)
- TRAV36DV7 (T cell receptor alpha variable 36/delta variable 7): (cancer enhanced, 1.4 nTPM)
- TRBV2: (cancer enriched, 2.1 nTPM)
- TRAJ48: (cancer enhanced, 2.0 nTPM)
- CT45A5: (cancer enhanced, 22.7 nTPM)
- CCDC141: (cancer enhanced, 3.0 nTPM)
- IGKJ1: (group enriched, 636.4 nTPM)
- SERPINB9: (group enriched, 60.9 nTPM)
- EGR2: (cancer enhanced, 11.2 nTPM)
- HLA-DOB: (cancer enriched, 17.8 nTPM)
- TNFRSF13B: (group enriched, 69.1 nTPM)
- CNR1: (group enriched, 15.1 nTPM)
- MARCO: (cancer enhanced, 1.2 nTPM)
- ETV3L: (cancer enriched, 1.0 nTPM)
- CYBB: (group enriched, 29.8 nTPM)
- BEND4: (group enriched, 8.7 nTPM)
- ASB2: (group enriched, 26.2 nTPM)
- IL26: (cancer enriched, 29.4 nTPM)
- SWAP70: (cancer enhanced, 134.6 nTPM)
- SHLD1: (cancer enhanced, 35.7 nTPM)
- PLCG2: (group enriched, 88.4 nTPM)
- IGLV8-61: (cancer enriched, 12.1 nTPM)
- CR1: (group enriched, 1.0 nTPM)
- MYO1G: (group enriched, 96.1 nTPM)
- LRRC25: (cancer enhanced, 2.0 nTPM)
- RGS13: (cancer enriched, 62.9 nTPM)
- IGLJ6: (group enriched, 12.4 nTPM)
- SLC23A1: (group enriched, 10.5 nTPM)
- ABCA13: (cancer enhanced, 5.2 nTPM)
- CYFIP2 (cytoplasmic FMR1 interacting protein 2): (cancer enhanced, 173.5 nTPM)
- RAC2: (cancer enhanced, 371.0 nTPM)
- BCAS4: (cancer enhanced, 117.2 nTPM)
- TRAJ47: (group enriched, 1.1 nTPM)
- TRAJ32: (cancer enhanced, 9.3 nTPM)
- DNASE1L3: (cancer enhanced, 3.5 nTPM)
- IGHV5-51: (cancer enriched, 67.9 nTPM)
- SH2D1B: (cancer enriched, 4.7 nTPM)
- BCL7A: (cancer enhanced, 45.8 nTPM)
- CHI3L2 (chitinase 3 like 2): (group enriched, 103.9 nTPM)
- SERPINA1 (serpin family A member 1): (cancer enhanced, 293.1 nTPM)
